familial partial lipodystrophy type 3
Homo sapiens, Alliance of Genome Resources disease annotations

A familial partial lipodystrophy characterized by autosomal dominant inheritance that has material basis in mutation in the PPARG gene on chromosome 3p25.

Identifier: DOID:0070204
Synonyms: familial partial lipodystrophy associated with PPARG mutations; FPLD3; PPARG-related familial partial lipodystrophy; PPARG-related FPLD
Parent terms: is a familial partial lipodystrophy; is a autosomal dominant disease
Evidence codes: IAGP association of genotype and phenotype

Associated genes (1):
- PPARG (peroxisome proliferator activated receptor gamma): implicated, IAGP
